# Rarb (retinoic acid receptor, beta) (part 2 of 3)

Organism: Mus musculus
Source: UniBind robust binding sites
Method: ChIP-seq peaks with a well-placed motif match, within 1000 bases of a transcription start site; from most of the collection's experiments

Genes with a site, most supported first, continued:
Atxn10 Lncppara Mirlet7c-2 Mirlet7b Ppara Cdpf1 Ttc38 Gramd4 ENSMUSG00000089680 Tbc1d22a Zbed4 Creld2 Alg12 Pim3 ENSMUSG00000093394 Trabd 1810021B22Rik Selenoo Tubgcp6 Hdac10 Mapk12 Plxnb2 Dennd6b Ppp6r2 Sbf1
Ncaph2 Lmf2 Sco2 Tymp Chkb ENSMUSG00000079242 Gm44502 C230037L18Rik Arsa ENSMUSG00000118456 Alg10 Mir7648 Kif21a Lrrk2 Yaf2 Prickle1 Pus7l Irak4 Arid2 Scaf11 Slc38a2 Gm38144 ENSMUSG00000087397 Slc48a1 Tmem106c
Pfkm Senp1 ENSMUSG00000097150 Asb8 Kansl2 Ccnt1 ENSMUSG00000091050 Ddx23 Rnd1 Gm34152 Fkbp11 Arf3 Prkag1 Kmt2d Dhh Lmbr1l Tuba1c Dnajc22 Spats2 Mcrs1 1700120C14Rik Prpf40b Fmnl3 Tmbim6 Gpd1
Cox14 Lima1 Gm49494 Gm49495 ENSMUSG00000077443 Larp4 ENSMUSG00000100084 Dip2b Atf1 Gm5475 Slc11a2 Letmd1 ENSMUSG00000097827 Csrnp2 Tfcp2 Cela1 Slc4a8 Fignl2 Acvr1b Tamalin A330009N23Rik Atg101 Krt18 Eif4b Tns2
Spryd3 Soat2 Rarg Myg1 Aaas Gm36246 Sp1 Pcbp2 ENSMUSG00000052414 Atf7 Atp5mc2 Mir688 Calcoco1 Cbx5 Hnrnpa1 Copz1 Zfp385a Itga5 Zfp174 Zfp597 Naa60 Gm20695 ENSMUSG00000005983 Ift38 ENSMUSG00000103481
Trap1 Crebbp Adcy9 Tfap4 Pam16 Vasn Coro7 Dnaja3 Nmral1 Hmox2 Cdip1 Ubald1 Nudt16l1 Gm16861 Anks3 Dnaaf8 Rogdi Glyr1 Ubn1 Ppl Sec14l5 Nagpa Alg1 Eef2kmt Pmm2
Tmem186 Carhsp1 Hapstr1 Clec16a Socs1 Litaf Snn Txndc11 ENSMUSG00000076258 Zc3h7a Gspt1 Mir1945 Snx29 Cpped1 Mrtfb Bfar Pphln1-ps1 A930007A09Rik Rrn3 Ntan1 ENSMUSG00000099314 Mpv17l Pdxdc1 Snai2 Prkdc
Mcm4 Mzt2 Cebpd Spidr Pkp2 Dnm1l Fgd4 Mapk1 Ypel1 Sdf2l1 Ccdc116 Ydjc Ube2l3 Hic2 Gm49573 Serpind1 Crkl Aifm3 Thap7 Gm49785 Klhl6 Klhl24 Parl Eif2b5 Dvl3
Gm16618 Ap2m1 Abcf3 Gm15760 Psmd2 Eif4g1 Clcn2 Polr2h Vps8 Map3k13 1300002E11Rik Tmem41a Senp2 Tra2b Etv5 Dnajb11 Tbccd1 Fetub Hrg Kng2 Kng1 Eif4a2 Rfc4 ENSMUSG00000116733 C730014E05Rik
St6gal1 BC106179 Masp1 Rtp4 Gm45338 Bcl6 Gm37419 Gm31583 Lpp A230028O05Rik Il1rap ENSMUSG00000092545 Ccdc50 Gm26569 4632428C04Rik Hes1 Cpn2 Lsg1 Fam43a Acap2 Ppp1r2 Bdh1 Gm46560 Senp5 Pak2
Pigx Cep19 Wdr53 Fbxo45 Pcyt1a Tfrc Tnk2 Gm26769 Fyttd1 Rubcn Iqcg Rpl35a Lmln Zfp148 1700007L15Rik Heg1 Itgb5 Hacd2 ENSMUSG00000116840 Sec22a Pdia5 Slc49a4 Parp14 Wdr5b Fam162a
Mix23 Gm23080 Eaf2 Golgb1 Gm49599 Polq Hgd Lrrc58 Gsk3b Cfap91 Cox17 ENSMUSG00000095464 Adprh ENSMUSG00000097576 Timmdc1 Tmem39a Arhgap31 Igsf11 Gm9968 Ccdc191 Qtrt2 Gramd1c Naa50 Atp6v1a Usf3
Spice1 Rmp64 Gtpbp8 Atg3 Slc35a5 Gm15638 Plcxd2 Nectin3 Cip2a Dzip3 Ift57 Cd47 Bbx ENSMUSG00000022639 Cblb Alcam Nfkbiz Rpl24 Gm28037 Zbtb11 ENSMUSG00000102101 Pcnp Trmt10c Senp7 Tfg
Tomm70a Nit2 ENSMUSG00000097876 Cmss1 Dcbld2 ENSMUSG00000086827 Nsun3 Arl13b Pros1 Zfp654 Cggbp1 Gbe1 Rbm11 Hspa13 Nrip1 Usp25 Btg3 D16Ertd472e Ncam2 Gabpa Atp5pf Gm32624 Ltn1 Rwdd2b Cct8
B130034C11Rik Bach1 Gm49704 Sod1 Scaf4 Mrap Urb1 Eva1c Cfap298 ENSMUSG00000116607 Synj1 Paxbp1 4931406G06Rik Olig1 Ifnar2 A930006K02Rik Gm49626 Gm49625 Ifnar1 Tmem50b Dnajc28 Son Gart Smim11 Rcan1
ENSMUSG00000097139 1810053B23Rik Setd4 Cbr3 Dop1b Morc3 ENSMUSG00000116927 Chaf1b Cldn14 Hlcs Bace2 C2cd2 Zbtb21 B230307C23Rik ENSMUSG00000097874 ENSMUSG00000023795 Scaf8 Gm21926 Zdhhc14 Snx9 Synj2 Serac1 Gtf2h5 Ezr ENSMUSG00000023809
Rsph3a Gm1604a Mpc1 Sft2d1 4930506C21Rik Gm49987 Qki Prkn Pacrg Map3k4 4732491K20Rik Slc22a1 Mrpl18 Tcp1 Acat2 Wtap Sod2 Afdn Dact2 Gm34510 Dll1 ENSMUSG00000116718 Tbp Psmb1 Pdcd2
Prdm9 Chd1 Rgmb Riok2 Gm53028 Ppp2r1a Gm49761 Zfp53 Zfp983 ENSMUSG00000117070 Zfp229 Zfp943 Zfp942 Gm7072 ENSMUSG00000098164 Zfp40 6330415G19Rik Hcfc1r1 Thoc6 Gm53023 Srrm2 Elob Pdpk1 Amdhd2 Tbc1d24
ENSMUSG00000085185 Ntn3 Abca3 Abca17 ENSMUSG00000095396 Rnps1 D330041H03Rik Eci1 E4f1 Pgp Traf7 Snord60 Rab26os Pkd1 Tsc2 Nthl1 Nherf2 Zfp598 Noxo1 Gfer Tbl3 Rps2 Snora64 Snora78 ENSMUSG00000090101
Ndufb10 Msrb1 Hagh Fahd1 Igfals Spsb3 Nubp2 Mrps34 Eme2 Nme3 Mapk8ip3 Jpt2 Ift140 Cramp1 Telo2 Clcn7 Uqcc4 Tsr3 Gnptg Ube2i Tekt4 Lmf1 Chtf18 Rpusd1 Ciao3
Jmjd8 Stub1 Mcrip2 Mettl26 Pigq Capn15 1700022N22Rik Rab11fip3 Decr2 Mrpl28 Fam234a Luc7l Neurl1b Gm50269 Dusp1 Ergic1 Atp6v0e Crebrf Bnip1 Kifc5b Phf1 Cuta Zbtb9 Gm50253 Itpr3
Lemd2 BC004004 Mtch1 Pim1 Gm26885 Tbc1d22b Tmem217 Tmem217b Gm28052 Rnf8 ENSMUSG00000098374 ENSMUSG00000117376 Cmtr1 Zfand3 Gm50019 Glo1 Wdr4 Gm50103 Ndufv3 Pknox1 ENSMUSG00000093323 Gm50455 Cbs U2af1 Sik1
Hsf2bp Rrp1b Pdxk-ps ENSMUSG00000097305 Brd4 Gm26549 Akap8l Wiz ENSMUSG00000084600 Pglyrp2 Cyp4f17 Cyp4f15 Zfp871 ENSMUSG00000091968 Cyp4f14 Zfp563 Zfp81 Zfp101 Gtf2h4 Mdc1 Dhx16 2410017I17Rik H2-T7 Cenpq Mmut
Cd2ap Tnfrsf21 Adgrf5 Rcan2 Enpp4 Supt3 Cdc5l B230354K17Rik Slc35b2 Hsp90ab1 Gm17080 Slc29a1 Gm41584 Vegfa Mrps18a Gtpbp2 Polh Xpo5 Polr1c Yipf3 Lrrc73 Abcc10 Zfp318 Slc22a7 Cul9
Srf Klc4 Mrpl2 Cul7 Mea1 Klhdc3 Ppp2r5d Pex6 Gnmt Cnpy3 Tbcc Ubr2 AI661453 Cimip3 Ccnd3 Gm20517 Bysl Med20 Tomm6 Tomm6os Frs3 Gm21981 Tfeb Gm25201 Foxp4
Nfya Oard1 Mocs1 Gm20540 Tbc1d5 Rab5a Kat2b Zfp119a Zfp959 Mpnd Sh3gl1 Chaf1a Hdgfl2 Plin4 Plin5 Sema6b ENSMUSG00000106418 Dpp9 Mir7b A230051N06Rik Fem1a Ticam1 Plin3 Uhrf1 Kdm4b
Ptprs Safb2 Safb Micos13 Rpl36 Ranbp3 Ndufa11 Vmac Dus3l Rfx2 Mllt1 Clpp Alkbh7 Gtf2f1 ENSMUSG00000109739 Khsrp Crb3 Slc25a23 C3 Trip10 Nudt12 Fer A930002H24Rik Pja2 Dreh
Vapa Rab31 Ppp4r1 Ralbp1 ENSMUSG00000117335 Twsg1 Ankrd12 Ndufv2 Washc1 Ddx11 Rab12 Zbtb14 ENSMUSG00000117069 ENSMUSG00000073374 Akain1 ENSMUSG00000096988 Dlgap1 Gm20703 Tgif1 Gm9320 Myl12b Lpin2 Smchd1 Ndc80 Mettl4-ps1
Spdya Spdyaos Wdr43 ENSMUSG00000117637 Ypel5 Lclat1 Ehd3 Xdh Memo1 Gm9351 Spast Slc30a6 Yipf4 Birc6 Strn Heatr5b Gpatch11 Cebpzos Cebpz Ndufaf7 Prkd3 Cdc42ep3 Gm17315 Rmdn2 Cyp1b1
Atl2 Hnrnpll Dhx57 Morn2 Arhgef33 Gm10190 Sos1 Pkdcc Eml4 Cox7a2l Haao ENSMUSG00000117446 Gm19696 Zfp36l2 Thada Plekhh2 Dync2li1 Gm49969 Abcg8 Abcg5 Lrpprc Ppm1b 1110020A21Rik Prepl Camkmt
Gm30117 Srbd1 Prkce 2010106C02Rik Epas1 Rhoq Pigf Cript Socs5 Mcfd2 Ttc7 4833418N02Rik Gm30794 Msh2 Msh6 Fbxo11 Ppp1r21 Mettl4 2700099C18Rik Gm1976 Crem Cul2 Bambi Svil Zfp438
Zeb1 ENSMUSG00000063087 ENSMUSG00000103138 Arhgap12 Epc1 Mir1893 Gm28529 Rab18 Mpp7 Wac ENSMUSG00000117505 Gm7523 Fzd8 Ccny Colec12 Thoc1 Usp14 Rock1 Esco1 Abhd3 4930563E18Rik Mib1 Gata6 Rbbp8 Gm50069
Riok3 Rmc1 Gm15956 Npc1 Ttc39c Gm50063 ENSMUSG00000117573 Cabyr Osbpl1a Ss18 Taf4b Aqp4 Cdh2 ENSMUSG00000117627 Dsg2 Trappc8 Garem1 Mapre2 Zfp397 Zfp35 Zfp24 Galnt1 Rmp24 Rprd1a Mocos
Tpgs2 AW554918 Sap130 Ammecr1l Polr2d Gm26533 Sft2d3 Lims2 Iws1 Proc Map3k2 Bin1 ENSMUSG00000097413 Stard4 Nrep Gm10549 Epb41l4aos Gm23639 Apc Gm10548 Srp19 Fam13b Cdc23 Cdc25c ENSMUSG00000097755
Fam53c Egr1 Hspa9 Ctnna1 Matr3 Paip2 Gm50163 Slc23a1 Ube2d2a Cxxc5 Pura Ankhd1 Eif4ebp3 Sra1 Slc35a4 Apbb3 Tmco6 Ndufa2 Ik Hars1 Hars2 ENSMUSG00000065145 Taf7 Pcdhga12 Diaph1
Hdac3 Rell2 Fchsd1 Arap3 Pcdh1 Dele1 1700086O06Rik Rnf14 Gm23205 Gnpda1 Ndfip1 Spry4 ENSMUSG00000118257 Gm8302 Fgf1 Arhgap26 Nr3c1 Lars1 Rbm27 Gm4013 Tcerg1 Dcp2 ENSMUSG00000046487 Fem1c Tmed7
Eif1a ENSMUSG00000117780 Commd10 ENSMUSG00000117588 Sema6a Dmxl1 Tnfaip8 Hsd17b4 Srfbp1 Snx2 Snx24 Cep120 AC163347.1 ENSMUSG00000118141 Gramd2b Phax Aldh7a1 Lmnb1 Marchf3 Prrc1 ENSMUSG00000086607 Chsy3 Rbm22 Ndst1 Rps14
Tcof1 Hmgxb3 Slc26a2 ENSMUSG00000093026 Mir378a Ppargc1b Arhgef37 Csnk1a1 Grpel2 1500015A07Rik Afap1l1 Adrb2 Gm9949 Napg Txnl1 Wdr7 St8sia3os Onecut2 Fech Nars1 Gm6978 Nedd4l ENSMUSG00000118017 Malt1 Lman1
Chmp1b Gm50169 Mppe1 Impa2 Tubb6 Afg3l2 Psmg2 Cep76 Ptpn2 Seh1l Gm26910 Cep192 4930549G23Rik Ldlrad4 Mims1 Rnmt Tcf4 Mbd2 Mex3c Smad4 Me2 Ska1 Cxxc1 Mbd1 Acaa2
ENSMUSG00000088689 Gm23119 ENSMUSG00000117767 Lipg Rpl17 Gm23301 Snord58b BC031181 Gm50313 Ctif Smad2 Katnal2 Pias2 Ark2c Ark2n ENSMUSG00000056682 Atp5f1a Haus1 Pstpip2 Epg5 Naa12 Txnl4a Slc66a2 Ctdp1 Nfatc1
Atp9b Zfp236 Gm10524 Tshz1 Ptgr3 Gm37216 Zfp407 Cndp2 Socs6 Gm45871 Gm7798 Mrpl21 Ighmbp2 Cpt1a Ppp6r3 1810055G02Rik Gm36608 ENSMUSG00000117739 Kmt5b Chka ENSMUSG00000082848 Tcirg1 Ndufs8 Aldh3b1 Acy3
ENSMUSG00000024869 Gm16312 Nudt8 4833408A19Rik Ndufv1 Kdm2a 2010003K11Rik Pcx Rce1 Top6bl Rbm4b Rbm4 Rbm14 Gm21992 Ccs Ccdc87 Ctsf Actn3 Zdhhc24 Dpp3 Slc29a2 Brms1 Yif1a Klc2 ENSMUSG00000117710
Pacs1 Sf3b2 Gm50203 Eif1ad Banf1 ENSMUSG00000051133 Drap1 AI837181 Ccdc85b Fibp Mus81 ENSMUSG00000117966 Snx32 Ap5b1 Kat5 Rela Sipa1 Fam89b Znrd2 Gm50387 Scyl1 Malat1 Gm37376 Neat1 ENSMUSG00000043488
ENSMUSG00000098974 ENSMUSG00000098986 Frmd8 Dpf2 Gm42067 Pola2 Capn1 Syvn1 Mrpl49 Fau Znhit2 Tm7sf2 Vps51 Cdca5 Zfpl1 Snx15 Atg2a Ehd1 Gm14963 Cdc42bpg Gm50198 Men1 Map4k2 Sf1 ENSMUSG00000079467
Rasgrp2 Nrxn2 Gm14965 Rps6ka4 Prdx5 Trmt112 Esrra Gpr137 Bad Fkbp2 Vegfb Dnajc4 Nudt22 Trpt1 Stip1 Macrod1 Otub1 Cox8a Naa40 Rcor2 Mark2 Mir6991 Rtn3 Atl3 Slc3a2
Gm25855 Gm25894 ENSMUSG00000108414 Wdr74 Stx5a Nxf1 Tmem223 Polr2g Zbtb3 Uqcc3 Snora57 1810009A15Rik Mir5136 Gm49416 Ints5 Ganab Eml3 Rom1 Mta2 ENSMUSG00000114220 Tut1 Fth1 Rab3il1 Fads3 Fads2
Fads1 Myrf Dagla Sdhaf2 Cpsf7 Tmem216 Tmem138 Cyb561a3 Ddb1 Tkfc Tmem109 Prpf19 Ccdc86 Mrpl16 Patl1 Osbp Or5b94 Tle4 Gnaq Vps13a ENSMUSG00000046388 Ostf1 Nmrk1 Carnmt1 D030056L22Rik
Tmc1 Zfand5 Gda 1110059E24Rik Abhd17b Cemip2 Gm50130 Gm50136 2410080I02Rik Klf9 Smc5 Ptar1 Gm50308 Tjp2 Zng1 Dock8 Smarca2 Pum3 Rfx3 Plpp6 Spata6l Cdc37l1 ENSMUSG00000100075 Ak3 Rcl1
Mir101b Jak2 Plgrkt Ric1 A930007I19Rik Ranbp6 Uhrf2 Cstf2t Prkg1 A1cf Sgms1 Sgms1os1 Minpp1 Gm54639 ENSMUSG00000118168 Lipa Slc16a12 Gm50116 Mir107 Pank1 Kif20b Pcgf5 Gm47735 Hectd2 Ppp1r3c
Tnks2 Fgfbp3 Btaf1 Marchf5 Cpeb3 Kif11 Hhex Gm38345 Exoc6 Cyp26a1 Cep55 ENSMUSG00000069554 Slc35g1 Plce1 Noc3l Tbc1d12 Hells Cyp2c39 Cyp2c68 Cyp2c54 Ccnj Tm9sf3 Pik3ap1 Arhgap19 Frat1
Frat2 Pgam1 Zdhhc16 Exosc1 Mms19 Ubtd1 Pi4k2a Avpi1 Marveld1 Zfyve27 Pyroxd2 Entpd7 Cutc Cox15 ENSMUSG00000025194 Dnmbp Cpn1 Cyp2c23 Chuk Cwf19l1 Sec31b Ndufb8 Hif1an Slf2 4930414N06Rik
Sema4g Mrpl43 Twnk Lzts2 Btrc ENSMUSG00000114673 Oga Gm50196 Armh3 4930505N22Rik Hps6 Ldb1 Pprc1 Nolc1 Elovl3 Pitx3 Nfkb2 4833438C02Rik Fbxl15 Slc68a1 Sufu Arl3 Sfxn2 Wbp1l Cyp17a1
As3mt Taf5 Pdcd11 Atp5mk Sh3pxd2a Stn1 Slk Sfr1 ENSMUSG00000092966 Itprip Add3 Smndc1 ENSMUSG00000117768 Gm16299 Shoc2 Bbip1 Gpam ENSMUSG00000118099 Mir6715 Gm22271 Casp7 Dclre1a Nhlrc2 Ablim1 Gm50270
Fhip2a B230217O12Rik Atrnl1 Mir5623 Gfra1 Eno4 Shtn1 Rab11fip2 ENSMUSG00000091378 ENSMUSG00000043623 Fam204a Dennd10 Prdx3 Grk5 Rpp38 Meig1 Dclre1c Fam107b Prpf18 Sephs1 Phyh Mcm10 Optn Camk1d Nudt5
Cdc123 Sec61a2 ENSMUSG00000085818 Dhtkd1 Upf2 Proser2 Echdc3 Usp6nl ENSMUSG00000118578 Taf3 ENSMUSG00000103570 Gm37851 Pfkfb3 Gm37975 Il15ra Ankrd16 Fbh1 Mindy3 Pter Trdmt1 Hacd1 Stam Stamos Arl5b Nsun6
Skida1 ENSMUSG00000086340 Mir7655 Mllt10 Dnajc1 Commd3 Bmi1 4921504E06Rik Otud1 Arhgap21 Gm13375 Pdss1 ENSMUSG00000069136 Acbd5 Yme1l1 Mastl Il1rn Ehmt1 Arrdc1 Zmynd19 Pnpla7 Mrpl41 Nsmf ENSMUSG00000092845 Entpd8
Gm13387 Nrarp Tubb4b Anapc2 Ssna1 Man1b1 Sapcd2 Abca2 Paxx C8g Fbxw5 Traf2 Edf1 Rabl6 Tmem141 Fcna Camsap1 Ubac1 Nacc2 Tmem250 Dnlz ENSMUSG00000086779 Pmpca Entr1 Inpp5e
Sec16a 0610009E02Rik Notch1 Agpat2 Snora17 Snhg7os Med22 Rpl7a Gm23969 Surf2 Surf1 Surf4 Stkld1 Rexo4 Adamts13 Adamtsl2 Vav2 Brd3os Brd3 Wdr5 Ralgds Ddx31 Gtf3c4 Setx Med27
ENSMUSG00000048316 Coq4 Trub2 Slc27a4 Urm1 Odf2 Gle1 Sptan1 Dync2i2 Set Zdhhc12 Zer1 Tbc1d13 Endog Spout1 Kyat1 Lrrc8a ENSMUSG00000100747 Nup188 Dolk Sh3glb2 Miga2 Dolpp1 Crat Ptpa
Ier5l Ntmt1 Tor1b Tor1a BC005624 Usp20 Fnbp1 Ass1 Abl1 Gm13427 LOC139307843 Nup214 Pomt1 ENSMUSG00000086216 Uck1 Golga2 Swi5 Ciz1 Bbln Lcn2 Ptges2 Slc25a25 Gm13412 Eeig1 St6galnac6
Ak1 Fpgs Cdk9 Mir2861 Mir3960 Tor2a Stxbp1 Lrsam1 Rpl12 Slc2a8 Garnl3 ENSMUSG00000085742 Zbtb43 Pbx3 Mapkap1 Gapvd1 Hspa5 Fbxw2 Cutal Rab14 Ggta1 Ttll11 Morn5 Ndufa8 Mrrf
Rbm18 ENSMUSG00000087187 Pdcl Rc3h2 Rabgap1 Zbtb26 Zbtb6 Strbp Dennd1a Lhx2 Psmb7 Nr6a1 Wdr38 ENSMUSG00000085755 Arpc5l Golga1 Scai Gm13511 Kynu Qtman Zeb2 Zeb2os ENSMUSG00000098367 ENSMUSG00000099117 Acvr2a
Orc4 Mbd5 Epc2 Mmadhc Gm13483 Rnd3 Nmi Rif1 Arl5a A430018G15Rik Stam2 Arl6ip6 Prpf40a Nr4a2 ENSMUSG00000084938 4930555B11Rik Gpd2 ENSMUSG00000054181 Acvr1 Upp2 Gm13559 Pkp4 Ccdc148 Tanc1 Wdsub1
Marchf7 Cd302 Tank Dpp4 Gm13565 Ifih1 Gca Grb14 Cobll1 ENSMUSG00000086881 ENSMUSG00000109667 Cers6 Nostrin Spc25 Abcb11 Fastkd1 Ppig Phospho2 Cfap210 Mettl5 ENSMUSG00000085735 Ubr3 Sp5 Erich2 Erich2os
Gorasp2 Gm26558 Slc25a12 Pdk1 Map3k20 Cdca7 Sp3os Sp3 Ola1 Scrn3 Cirsr Gpr155 ENSMUSG00000087176 Wipf1 Atf2 Atp5mc3 Hoxd9 Gm28793 Mir10b Gm28230 Hoxd4 Mtx2 ENSMUSG00000082152 Hnrnpa3 Gm24574
Nfe2l2 E030042O20Rik Agps Ift70a1 Prkra Plekha3 Ttn Ccdc141 Zfp385b Ube2e3 Itprid2 Dnajc10 Itgav Ctnnd1 Btbd18 Clp1 Serping1 Timm10 Or9m1b Ptprj Fnbp4 Mtch2 Kbtbd4 Ndufs3 Ptpmt1
ENSMUSG00000091037 Slc39a13 Madd Acp2 ENSMUSG00000086206 Ddb2 Pacsin3 Arfgap2 Lrp4 Ckap5 F2 Harbi1 Atg13 Ambra1 Dgkz Phf21a Pex16 Cry2 Slc35c1 ENSMUSG00000085976 Prdm11 Cd82 Accs Alkbh3 Hsd17b12
Ttc17 2810002D19Rik Api5 Traf6 Ldlrad3 Trim44 Cat Caprin1 ENSMUSG00000076233 ENSMUSG00000082845 Cd59a A930018P22Rik Hipk3 Gm13885 Cstf3 Depdc7 Qser1 Prrg4 Eif3m Them7 Elp4 Immp1l Mpped2 Arl14ep Kif18a
Bdnf Lin7c Lgr4 Ccdc34 Bbox1 Nop10 Slc12a6 ENSMUSG00000096764 Emc7 Fmn1 Zfp770 Dph6 Gm13972 Meis2 G630016G05Rik ENSMUSG00000086328 Srp14 Bmf Inafm2 Ivd Bahd1 Rpusd2 Rmdn3 Gchfr Dnajc17
Zfyve19 Vps18 Chac1 Ino80 Chp1 Exd1 Oip5os1 Nusap1 Oip5 Ndufaf1 Rtf1 Mga Mapkbp1 Ehd4 Snap23 Stard9 Cdan1 AV039307 Ttbk2 Ubr1 Ccndbp1 Trp53bp1 Map1a Ppip5k1 Pdia3
Catsper2 Ell3 Serf2 Gm22953 Wdr76 Mfap1a Frmd5 Ctdspl2 Mageb3 Eif3j1 ENSMUSG00000104603 Spg11 B2m Sord ENSMUSG00000081219 Bloc1s6 Bloc1s6os Sqor Sema6d Dut Cep152 Secisbp2l Cops2 Galk2 Dtwd1
Fam227b Slc27a2 Usp8 Trpm7 Sppl2a Ap4e1 Ncaph Ciao1 Tmem127 Stard7 ENSMUSG00000103957 Zfp661 Mrps5 Bub1 Bcl2l11 Mertk Gm14011 Tmem87b Zc3h8 Zc3h6 Gm10762 Ttl ENSMUSG00000087151 Chchd5 ENSMUSG00000103532
Nop56 Idh3b Vps16 Pced1a Ptpra Mrps26 4930473A02Rik Ubox5 Fastkd5 Lzts3 Atrn ENSMUSG00000085566 Adissp ENSMUSG00000087405 Cenpb Ap5s1 Mavs Pank2 Rnf24 Pcna ENSMUSG00000087377 Cds2 Gpcpd1 Shld1 Gm38455
Chgb Mcm8 Trmt6 Hao1 Tmx4 Plcb1 Mkks Slx4ip Gm56450 Jag1 Btbd3 Ndufaf5 Esf1 Macrod2 Kif16b Snrpb2 Dstn Rrbp1 Snx5 Mgme1 Kat14 Pet117 Zfp133-ps Polr3f Dzank1
Sec23b Naa20 Crnkl1 Cfap61 Ralgapa2 Kiz Xrn2 Foxa2 Cd93 Nxt1 Gzf1 Cst3 Zfp937 Zfp1001 3300002I08Rik Entpd6 Abhd12 Ninl Nsfl1c Fkbp1a ENSMUSG00000087433 Fam110a Srxn1 Tbc1d20 Rbck1
Trib3 Sox12 H13 Bcl2l1 Tpx2 Pofut1 Plagl2 Kif3b Asxl1 2500004C02Rik Dnmt3b ENSMUSG00000079000 Mapre1 Cdk5rap1 Snta1 Cbfa2t2 E2f1 Pxmp4 Zfp341 ENSMUSG00000097602 Chmp4b Raly Eif2s2 Ahcy ENSMUSG00000109877
2310005A03Rik Map1lc3a Trp53inp2 Acss2 Gss ENSMUSG00000085010 Trpc4ap Edem2 Mmp24os1 Eif6 Gm16098 Ergic3 6430550D23Rik Spag4 Rbm39 Phf20 Cnbd2 Scand1 Aar2 Dlgap4 4930405A21Rik Rab5if 5430405H02Rik Samhd1 Rbl1
Rpn2 Mroh8 Ctnnbl1 Tti1 Rprd1b Tgm2 D630003M21Rik Lbp Gm23925 Gm25129 Ralgapb Gm826 Top1 Plcg1 Zhx3 Chd6 Gm45447 L3mbtl1 Sgk2 Ift52 Mybl2 Oser1 ENSMUSG00000099632 Hnf4aos Hnf4a
Serinc3 0610039K10Rik Ywhab Tomm34 Sys1 Gm14302 Gm20458 Pigt Dnttip1 Wfdc3 Ube2c ENSMUSG00000086453 Snx21 Acot8 Zswim3 Zswim1 Zfp335 Zfp335os Ncoa5 Elmo2 Trp53rka Gm11465 Ncoa3 Gm11464 Prex1
Trp53rkb Arfgef2 Cse1l Stau1 Ddx27 Znfx1 Zfas1 Gm25878 ENSMUSG00000098430 Kcnb1 1110018N20Rik B4galt5 Slc9a8 Rnf114 Spata2 Snai1 Ube2v1 ENSMUSG00000085914 Gm20431 Peds1 Cebpb A530013C23Rik Gm14321 ENSMUSG00000087684 ENSMUSG00000085411
Ptpn1 Pard6b Adnp Atp9a Tshz2 Pfdn4 Gm16796 Mims2 Rtf2 LOC118568483 Tfap2c Bmp7 Rbm38 ENSMUSG00000087382 Pck1 Zbp1 Pmepa1 Pmepa1os Rab22a Ppp4r1l-ps Stx16 Gnas Nelfcd Ctsz Atp5f1e
Prelid3b Zfp971 Lsm14b Psma7 Ss18l1 Hrh3 Osbpl2 Adrm1 Rps21 Mir3091 Cables2 Slco4a1 Mrgbp Gid8 Dido1 Slc17a9 Ppdpf Helz2 Zgpat Arfrp1 Zbtb46 Tpd52l2 Dnajc5 Uckl1 Zfp512b
Prpf6 Tcea2 Pcmtd2 Pex2 Il7 Gm16685 Hey1 Mrps28 Tpd52 Zbtb10 Zfp704 Pag1 Slc10a5 Gm38303 Snx16 Rbis Ca3 Ythdf3 Gm30667 Mtfr1 Pde7a ENSMUSG00000082766 ENSMUSG00000048106 Cp Hltf
Tbl1xr1 Gm43672 Ect2 1700125G22Rik Nceh1 Pld1 Slc2a2 Rpl22l1 ENSMUSG00000103827 Mynn Sec62 ENSMUSG00000097786 Prkci Skil Pik3ca Kcnmb3 Zfp639 Mfn1 Actl6a Ndufb5 Mrpl47 Ttc14 Fxr1 Gm43077 Dnajc19
Gm29135 Acad9 Anxa5 1810062G17Rik Mir7009 Ccna2 Cetn4 Bbs12 Gm43439 Ankrd50 Mfsd8 Abhd18 Gm2011 6430590A07Rik Larp1b Pgrmc2 Jade1 ENSMUSG00000103843 D3Ertd751e Sclt1 Pcdh10 2610316D01Rik 4930577N17Rik Elf2 Ndufc1
Naa15 Rab33b Gm38160 Gm30074 Foxo1 Gm20402 Supt20 Exosc8 Alg5 Spart Tm4sf4 Wwtr1 Commd2 Rnf13 Tsc22d2 Serp1 Eif2a ENSMUSG00000106553 Selenot Med12l Gm43570 Mbnl1 Gm37488 P2ry1 ENSMUSG00000102564
Arhgef26 Dhx36 Mme Miso1 Slc33a1 Ssr3 ENSMUSG00000048916 Lekr1 Ccnl1 Gm37305 ENSMUSG00000103641 Shox2 Rsrc1 Rarres1 Mfsd1 Schip1 Ift80 Smc4 Trim59 Kpna4 Rapgef2 6430573P05Rik Fnip2 4930589L23Rik Etfdh
4930579G24Rik Tdo2 Map9 Rbm46 Fgg ENSMUSG00000102595 Fga Fgb Plrg1 ENSMUSG00000074513 Fbxw7 Gm38313 Gatb ENSMUSG00000085527 Glt28d2 Gm37240 ENSMUSG00000106508 Sh3d19 Rps3a1 Gm37933 Cd1d1 Arhgef11 ENSMUSG00000093230 Hdgf Mrpl24
Mettl25b Isg20l2 Gpatch4 Naxe Iqgap3 Mef2d 1700113A16Rik Cct3 Tsacc Pmf1 Gm42814 Sema4a Lmna Ubqln4 Lamtor2 Khdc4 Gm43714 Ash1l Dap3 Rusc1 Fdps ENSMUSG00000105204 Pklr Mtx1 Krtcap2
Trim46 Dpm3 Slc50a1 Efna1 Efna4 ENSMUSG00000097004 Zbtb7b Gm15417 Cks1b Shc1 Pygo2 Ube2q1 4632404H12Rik Ltap1 Ubap2l Gm53012 Tpm3 Gm24185 Rab13 Rps27 Slc39a1 Crtc2 Dennd4b Gatad2b ENSMUSG00000105350
Ints3 Ilf2 Snapin Chtop S100a13 S100a16 Them4 Rorc Tdrkh ENSMUSG00000097515 Gm42463 Pogz Psmb4 Selenbp1 Psmd4 Pip5k1a Mir8099-1 Tnfaip8l2 Gabpb2 Gm16740 Cdc42se1 Mllt11 Prune1 Mindy1 Cers2
ENSMUSG00000093424 Setdb1 Arnt Ensa Mcl1 Adamtsl4 Ecm1 Rprd2 Prpf3 Gm26594 Mrps21 C920021L13Rik BC028528 Aph1a Ca14 Anp32e Otud7b Sf3b4 ENSMUSG00000097204 Bola1 H4c14 Gm38227 Hjv Txnip Polr3gl
Rbm8a 6330549D23Rik Pex11b Gm42957 Ankrd35 Pias3 Rnf115 Polr3c Acp6 Bcl9 Fmo5 Pde4dip Notch2 Hmgcs2 Zfp697 Hsd3b5 ENSMUSG00000081919 Gm12400 Gdap2 Wdr3 Atp1a1 Csde1 Trim33 Magi3 Lrig2
ENSMUSG00000105659 Slc16a1 St7l Capza1 Cttnbp2nl Rap1a Wdr77 Atp5pb Gm42890 Dennd2d Dram2 Cept1 Gm38271 Lrif1 A630076J17Rik Lamtor5 Strip1 ENSMUSG00000078604 Ahcyl1 Csf1 Gstm5 4933431E20Rik Gstm7 Gstm1 ENSMUSG00000087357
Gstm4 Amigo1 Atxn7l2 Psma5 ENSMUSG00000085102 Taf13 Clcc1 Stxbp3 Prpf38b Eeig2 Prmt6 ENSMUSG00000105509 Rnpc3 Olfm3 Dph5 A930005H10Rik Extl2 Slc30a7 Rtca Sass6 Trmt13 Slc72a1 Agl Plppr4 Snx7
Rwdd3 Tlcd4 Alg14 Cnn3 F3 Gm43823 Abcd3 Arhgap29 Gclm ENSMUSG00000057359 Mir760 ENSMUSG00000105057 Bcar3 Gm43568 Synpo2 Sec24d Snora24 ENSMUSG00000104960 Camk2d ENSMUSG00000086679 Gm25501 Larp7 Zgrf1 Ap1ar Gm43653
Fam241a Elovl6 Gm35986 Egf Gar1 Cfi Pla2g12a Casp6 Sec24b Etnppl Rpl34 Gm42997 Hadh Cyp2u1 ENSMUSG00000097761 Aimp1 Tbck Ints12 Gstcd Ppa2 Gm43254 Tet2 Gm42567 Cenpe Cisd2
Ube2d3 4930539J05Rik Manba Ppp3ca H2az1 ENSMUSG00000105676 Lamtor3 Gm43689 Mttp Trmt10a 4930579F01Rik 0610031O16Rik Adh6-ps1 Adh4 Metap1 Rap1gds1 Pdlim5 Kyat3 Gm15540 Gtf2b Pkn2 9530052C20Rik Gm43646 Lmo4 Selenof
Hs2st1 Sh3glb1 Odf2l Ccn1 ENSMUSG00000097183 Ddah1 2410004B18Rik Syde2 Dnai3 Ssx2ip Spata1 Gng5 Dnase2b Uox Prkacb Gm42647 Adgrl4 Ptgfr Fubp1 Dnajb4 Miga1 Usp33 Zzz3 Pigk Rabggtb
ENSMUSG00000065463 Gm43400 Acadm Cryz Tyw3 Zranb2 ENSMUSG00000105834 1810013D15Rik Ankrd13c Srsf11 Lrrc40 Gm43362 Tmem68 Tgs1 ENSMUSG00000083186 Rps20 Gm24016 Plag1 Chchd7 Bpnt2 Cyp7a1 ENSMUSG00000085295 Nsmaf Asph ENSMUSG00000092724
ENSMUSG00000085558 Cfap418 ENSMUSG00000106355 Plekhf2 Ndufaf6 Trp53inp1 Ccne2 Ints8 Dpy19l4 Rad54b Pdp1 1700123M08Rik Cibar1 Otud6b Pip4p2 Gm11837 Gm11844 Tmem64 Decr1 Osgin2 Ripk2 Parail Cpne3 Rmdn1 Wwp1
Ttpa Ggh Ccnc Fbxl4 Mms22l Ndufaf4 Ufl1 Manea Epha7 Map3k7 Casp8ap2 Ankrd6 Ube2j1 4933421O10Rik Pnrc1 Rngtt Gm11934 Rars2 Orc3 Slc35a1 Smim8 Zfp292 C9orf72 ENSMUSG00000084828 Lingo2
Aco1 Tzmp1 Topors Ndufb6 Aptx Dnaja1 Mir207 Smu1 ENSMUSG00000094959 ENSMUSG00000095871 Mir5123 B4galt1 Nfx1 Nol6 Ube2r2 Ubap2 Dcaf12 Ubap1 Kif24 Nudt2 Myorg Fam219a Dnai1 Gm12406 Enho
Sigmar1 Galt Il11ra1 Ccl27a Vcp Pigo Stoml2 Atosb ENSMUSG00000096974 Unc13b Rusc2 Ccdc107 Rmrp Gba2 Rgp1 Hint2 Fam221b Tmem8b Reck Gne Rnf38 Grhpr Zbtb5 1700055D18Rik Tomm5
Dcaf10 Slc25a51 Tdrd7 Ncbp1 Tstd2 Xpa Trmo Anp32b Nans Trim14 Gm16731 Tbc1d2 Tgfbr1 Alg2 Sec61b Nr4a3 Zfp189 Mrpl50 Aldob Rnf20 Abca1 Slc44a1 Fktn Tmem38b Rad23b
Klf4 Gm12506 Elp1 Abitram Ctnnal1 Tmem245 Epb41l4b D630039A03Rik Txn1 Ecpas Dnajc25 ENSMUSG00000092345 Ptbp3 ENSMUSG00000046145 Hsdl2 Snx30 Slc31a1 Fkbp15 Prpf4 Cdc26 Hdhd3 Pole3 4933430I17Rik Rgs3 Gm11209
Mir455 Tmem268 Tnfsf15 Trim32 Cdk5rap2 Megf9 Kdm4c ENSMUSG00000085482 Ptprd ENSMUSG00000110373 Mpdz Gm11266 Zdhhc21 Ttc39b Snapc3 Psip1 Ccdc171 Cntln Rraga Plin2 Rps6 Mllt3 Gm12631 ENSMUSG00000073809 Gm13286
ENSMUSG00000086074 ENSMUSG00000094498 Gm13283 Tusc1 Caap1 Ift74 Mysm1 ENSMUSG00000086251 Jun Fggy Hook1 9530080O11Rik Cyp2j5 Usp1 Dock7 Atg4c Alg6 Itgb3bp Pgm1 Ube2u Gm24468 Gm12793 E130102H24Rik Ak4 Leprot
Mier1 Dnai4 Slc35d1 Oma1 Gm12718 Fyb2 Prkaa2 Pcsk9 Tmem61 Dhcr24 Ttc4 Ssbp3 Cyb5rl Mrpl37 Tmem59 Tceanc2 Lrrc42 Ift25 Yipf1 Czib Cpt2 Scp2 Zyg11a Zyg11b Coa7
Orc1 Prpf38a Cc2d1b Gm12743 Zfyve9 Kti12 Nrdc Osbpl9 Eps15 Rnf11 Cdkn2c Faf1 Cmpk1 Gm24045 Stil Efcab14 Mob3c Mknk1 Faah Lrrc41 Uqcrh ENSMUSG00000028700 ENSMUSG00000028698 Mast2 Ipp
Gpbp1l1 Ccdc17 C530005A16Rik Prdx1 Ccdc163 Mmachc Tesk2 ENSMUSG00000086417 Zswim5 Hectd3 Ptch2 Dynlt4 Btbd19 Plk3 Rps8 Gm26330 Snord55 Kif2c Tmem53 Armh1 Eri3 Atp6v0b Dph2 Ipo13 St3gal3
Kdm4a Ptprf Med8 Szt2 Elovl1 Tie1 2610528J11Rik Ebna1bp2 Cfap57 Slc2a1 Ybx1 Gm37817 Ccdc30 Ppcs Zmynd12 Foxj3 Frg2f1 Hivep3 Foxo6 Nfyc Smap2 Rlf Cap1 ENSMUSG00000086153 Ppie
Pabpc4 Akirin1 Mycbp Rragc Gm12905 Pou3f1 ENSMUSG00000098760 Utp11 Sf3a3 Gm12915 Yrdc 1110065P20Rik Cdca8 Airim Gnl2 Dnali1 Snip1 Meaf6 Gm12932 Oscp1 Stk40 Gm12946 Gm25323 Thrap3 Map7d1
Trappc3 Adprs Ago3 Ago1 Psmb2 AU040320 Ncdn Zmym6 Smim12 Ak2 Rbbp4 Zbtb8os Zcchc17 Snrnp40 Mecr Tmem200b Gm12992 Epb41 ENSMUSG00000084869 ENSMUSG00000070717 Ythdf2 Taf12 Snora16a Snhg12 ENSMUSG00000105911
Trnau1ap Rcc1 Med18 Sesn2 Gm12981 Atp5if1 Gm12999 Eya3 Rpa2 Ppp1r8 Stx12 Gm13033 Fam76a Fgr Ahdc1 Map3k6 Tmem222 Wdtc1 Tent5b Nudc Nr0b2 Gpatch3 Zdhhc18 Pigv Arid1a
Hmgn2 Dhdds Sh3bgrl3 Cep85 Pdik1l Pafah2 Stmn1 ENSMUSG00000092812 Paqr7 Aunip Mtfr1l Man1c1 Ldlrap1 Rsrp1 Syf2 Srrm1 Rcan3 Il22ra1 Pnrc2 Fuca1 Hmgcl Gale Eloa ENSMUSG00000059291 Id3
Hnrnpr ENSMUSG00000066178 Luzp1 Kdm1a Zbtb40 ENSMUSG00000092848 ENSMUSG00000093294 Cdc42 ENSMUSG00000101493 Alpl Ece1 Hp1bp3 Ddost Mul1 Camk2n1 Pla2g2c Ubxn10 Tmco4 Capzb ENSMUSG00000092909 Gm52956 Mrto4 Emc1 Ubr4 Iffo2
Klhdc7a Mir2139 ENSMUSG00000086960 Crocc Necap2 Szrd1 Fbxo42 Cplane2 ENSMUSG00000103366 Zbtb17 ENSMUSG00000048406 Fblim1 Tmem82 Slc25a34 Ddi2 Agmat Dnajc16 Casp9 Efhd2 Gm29367 Fhad1 Dhrs3 Vps13d Tnfrsf1b Mtor
Srm Cenps Lzic Nmnat1 Tmem201 Gm13065 Spsb1 Eno1 Park7 Camta1 Dnajc11 Thap3 Phf13 Klhl21 Gm9768 Zbtb48 Nol9 Tas1r1 Plekhg5 Acot7 Icmt Rpl22 Gm13174 A430005L14Rik Lrrc47
Wrap73 Tprg1l Prxl2b Pank4 Pex10 Rer1 Morn1 Ski Prkcz Gnb1 Nadk Slc35e2 Ssu72 Atad3a Atad3aos Mrpl20 Ccnl2 Aurkaip1 Dvl1 Ints11 Cptp Acap3 Pusl1 Ube2j2 Sdf4
